Organism: Homo sapiens
Source: Gene Ontology annotations
Aspect: biological process
Evidence codes: IBA biological aspect of ancestor; IDA direct assay; IEA electronic annotation; IGI genetic interaction; IMP mutant phenotype; ISS sequence or structural similarity; NAS non-traceable author statement; TAS traceable author statement

Genes annotated directly (22):
- TIMM17A (translocase of inner mitochondrial membrane 17A): involved in, TAS PMID:10339406; IEA; IBA
- TOMM22 (translocase of outer mitochondrial membrane 22): involved in, TAS PMID:10982837; IDA PMID:15644312; IBA
- HSP90AA1 (heat shock protein 90 alpha family class A member 1): involved in, IDA PMID:15644312
- TOMM40L (translocase of outer mitochondrial membrane 40 like): involved in, IEA; IBA
- SAMM50 (SAMM50 sorting and assembly machinery component): involved in, IDA PMID:15644312
- TOMM34 (translocase of outer mitochondrial membrane 34): involved in, IMP PMID:9324309
- TIMM23 (translocase of inner mitochondrial membrane 23): involved in, TAS PMID:10339406; IEA; IBA
- HSPA9 (heat shock protein family A (Hsp70) member 9): involved in, ISS
- TIMM21 (translocase of inner mitochondrial membrane 21): involved in, IMP PMID:23260140; IEA; IBA
- TOMM20L (translocase of outer mitochondrial membrane 20 like): involved in, IEA; IBA
- TOMM7 (translocase of outer mitochondrial membrane 7): involved in, TAS PMID:15644312; IEA
- DNAJC19 (DnaJ heat shock protein family (Hsp40) member C19): involved in, NAS PMID:16055927; IBA
- TIMM44 (translocase of inner mitochondrial membrane 44): involved in, TAS PMID:10339406; IEA; IBA
- TOMM40 (translocase of outer mitochondrial membrane 40): involved in, IMP PMID:15644312; IEA; ISS; IBA
- TIMM50 (translocase of inner mitochondrial membrane 50): involved in, IDA PMID:38828998; IBA
- PAM16 (presequence translocase associated motor 16): involved in, IGI with SGD:S000003640 PMID:20053669; IEA; IBA
- TOMM70 (translocase of outer mitochondrial membrane 70): involved in, TAS PMID:15644312; ISS; IBA; IEA
- TOMM20 (translocase of outer mitochondrial membrane 20): involved in, IDA PMID:14557246; IEA; IBA
- GRPEL2 (GrpE like 2, mitochondrial): involved in, IDA PMID:28848044; IBA
- HSPA4 (heat shock protein family A (Hsp70) member 4): involved in, IDA PMID:15644312
- TIMM23B (translocase of inner mitochondrial membrane 23 homolog B): involved in, IEA; IBA
- TIMM17B (translocase of inner mitochondrial membrane 17B): involved in, TAS PMID:10339406; IEA; IBA

Genes annotated directly: involved in, IBA (4):
DNAJC15, DNLZ, GRPEL1, ROMO1

GO term: protein import into mitochondrial matrix
The import of proteins with mitochondrial targeting sequence from the cytosol across the mitochondrial outer and inner membranes into the matrix via TOM-TIM23-PAM.
Identifier: GO:0030150
Synonyms: mitochondrial matrix protein import; protein transport into mitochondrial matrix; TOM-TIM23-PAM presequence matrix import pathway
Parent terms: is a protein transmembrane import into intracellular organelle; is a protein localization to mitochondrion; is a import into the mitochondrion; is a mitochondrial protein import pathway
